# cytoplasmic streaming defective

Organism: Caenorhabditis elegans
Source: WormBase phenotype annotations

The directed movement of substances (such as macromolecules, small molecules, ions) into, out of, or within the cytoplasm of a cell is impaired.

Genes whose perturbation gives this phenotype (6):
- mlc-4 (Myosin regulatory light chain): (RNAi) WBPaper00003624
- emb-1 (Anaphase-promoting complex subunit emb-1): (allele) WB:WBVar00087764; (allele) WB:WBVar00087769
- nmy-2 (Myosin-11): (RNAi) WBPaper00039852; (RNAi) WBPaper00003624
- par-3 (PDZ domain-containing protein;Partitioning defective protein 3): (allele) WB:WBVar00144542
- emb-30 (Abnormal embryogenesis protein 30): (allele) WB:WBVar00145384
- emb-13: (allele) WB:WBVar00145355

Further genes annotated to more specific terms (74):
air-1, aspm-1, atad-3, cdc-25.1, cdl-1, cin-4, cpsf-2, ctr-9, cyb-3, ddx-23, dli-1, dut-1, eftu-2, emb-22, emb-26, emb-32, emb-8, F33D11.10, ify-1, ima-2, K06A5.2, K07C11.11, klp-18, knl-3, lig-1,
lin-5, lrr-1, mbk-2, mcm-5, mcm-6, mei-1, mel-28, ndc-80, npl-4.1, npl-4.2, npp-9, pbs-2, pcn-1, pid-3, pod-1, pold-1, pri-1, pri-2, puf-3, ret-1, rfc-1, rfc-3, rfc-4, rga-3, rnr-1,
rnr-2, rpa-1, rpb-11, rpn-3, rpn-9, rsa-1, sds-22, sep-1, skr-1, skr-2, spd-2, spd-5, T04A8.7, T10B5.3, T24C4.5, taf-5, tbg-1, tcc-1, top-2, unc-116, vrk-1, yop-1, ZC262.7, ZK1127.5

Identifier: WBPhenotype:0000360
Parent terms: is a cytoplasmic streaming phenotype
Child terms with annotated genes: cytoplasmic dynamics defective early emb (66); ooplasmic streaming slow (3); meiotic cytoplasmic streaming defective (5)
